Disease: severe COVID-19
Species: Homo sapiens
Database: Rat Genome Database disease ontology annotations
Description: A COVID-19 that is characterized by any of (1) Oxygen saturation < 90% on room air, (2) Respiratory rate > 30 breaths/min in adults and children > 5 years old, ≥ 60 breaths/min in children < 2 months old, ≥ 50 in children 2–11 months old, and ≥ 40 in children 1–5 years old, or (3) signs of severe respiratory distress (accessory muscle use, inability to complete full sentences, and, in children, very severe chest wall indrawing, grunting, central cyanosis, or presence of any other general danger signs.
Identifier: DOID:0081013
Synonyms: severe COVID19; severe SARS-CoV-2 infection
Parent terms: is a COVID-19
Evidence codes: HEP high-throughput expression pattern; IAGP association of genotype and phenotype; IDA direct assay; IEP expression pattern

Genes annotated directly (15):
- ACE (angiotensin I converting enzyme): IAGP from ClinVar PMID:12832683
- ADAM33 (ADAM metallopeptidase domain 33): IAGP from ClinVar
- CHRNA5 (cholinergic receptor nicotinic alpha 5 subunit): IAGP from ClinVar PMID:18618000
- HBB (hemoglobin subunit beta): IDA PMID:38296292
- IFI27L1 (interferon alpha inducible protein 27 like 1): IAGP from ClinVar
- IFIH1 (interferon induced with helicase C domain 1): IAGP from ClinVar PMID:19264985; IAGP from ClinVar PMID:25741868
- MIR320A (microRNA 320a): severity, HEP PMID:34638691
- MIR320B1 (microRNA 320b-1): severity, HEP PMID:34638691
- MIR320C1 (microRNA 320c-1): severity, HEP PMID:34638691
- TBK1 (TANK binding kinase 1): IAGP from ClinVar PMID:25741868
- TICAM1 (TIR domain containing adaptor molecule 1): IAGP from ClinVar PMID:28492532
- TLR3 (toll like receptor 3): IAGP PMID:39861824
- TLR7 (toll like receptor 7): IAGP PMID:39861824; IEP PMID:33780352 | susceptibility, IEP PMID:38868379
- TLR8 (toll like receptor 8): IAGP PMID:39861824 | sexual dimorphism, IEP PMID:38868379
- VDR (vitamin D receptor): susceptibility, IAGP PMID:35861117

Shown not to apply (2):
- GC (GC vitamin D binding protein): no association, IAGP PMID:35861117
- VDR : no association, IAGP PMID:35861117
